# ketoconazole

Organism: Homo sapiens
Source: DSigDB
Evidence: PubChem bioassay activity

Targets (23):
- ABCB1 (ATP binding cassette subfamily B member 1)
- PREPL (prolyl endopeptidase like)
- NR1H4 (nuclear receptor subfamily 1 group H member 4): Potency 43.6412 uM; Potency 44.6684 uM
- EHMT2 (euchromatic histone lysine methyltransferase 2): Potency 10.0 uM; Potency 25.1189 uM; Potency 39.8107 uM
- HSP90AA1 (heat shock protein 90 alpha family class A member 1): AC50_uM 0.435 uM
- CBX1 (chromobox 1): Potency 39.8107 uM
- MPHOSPH8 (M-phase phosphoprotein 8): Potency 39.8107 uM
- CYP2C19 (cytochrome P450 family 2 subfamily C member 19): Potency 12.5893 uM
- TDP1 (tyrosyl-DNA phosphodiesterase 1): Potency 7.0795 uM; Potency 15.8489 uM; Potency 6.3096 uM; Potency 6.5131 uM
- HSPB1 (heat shock protein family B (small) member 1): Ratio Potency (uM) 43.6412 uM
- ESR1 (estrogen receptor 1): Potency 13.3332 uM; ER Potency (uM) 26.6032 uM
- PLA2G7 (phospholipase A2 group VII)
- CYP3A4 (cytochrome P450 family 3 subfamily A member 4): Potency 0.1259 uM
- BAZ2B (bromodomain adjacent to zinc finger domain 2B): Potency 17.7828 uM; Potency 35.4813 uM
- SLC6A3 (solute carrier family 6 member 3)
- AHR (aryl hydrocarbon receptor): AhR Potency (uM) 0.485577 uM; Potency 6.6824 uM
- CYP2C9 (cytochrome P450 family 2 subfamily C member 9): Potency 25.1189 uM; Potency 12.5893 uM
- CYP1A2 (cytochrome P450 family 1 subfamily A member 2)
- CYP19A1 (cytochrome P450 family 19 subfamily A member 1): Potency 30.6379 uM
- NFE2L2 (NFE2 like bZIP transcription factor 2): Ratio Potency (uM) 2.34203 uM; Potency 18.3564 uM; Potency 30.6379 uM
- AR (androgen receptor): Potency 9.77 uM; Potency 30.6379 uM
- VDR (vitamin D receptor): Potency 44.6684 uM
- STK33 (serine/threonine kinase 33)
